Gene list: mmu-miR-291a-3p
Species: Mus musculus
Database: Enrichr library miRTarBase 2017
Set type: experimentally supported targets of a microRNA
Resource: http://mirtarbase.mbc.nctu.edu.tw/

Genes (62):
Cxcl11, Gabpb1, Myl6b, Npy1r, Kif5b, Tmlhe, Samd8, Nfatc3, Ogdh, Nol10, Nav1, Stxbp4, Anapc16, Fam168b, Zbtb41, Usp45, Pwwp2a, Chrnb4, Dkc1, Slc6a2, Mc1r, Emc8, Magt1, Il10rb, Galnt4,
Ca5b, Grm1, Tmem245, Luc7l2, Cd300a, Ubxn2a, Glrx2, Cdkn1a, Acat1, Lpl, Ddx11, Adarb1, C8ORF34, Nucleolin, Hecw1, Tns4, Cntn2, Mau2, Fbxl3, Glyctk, Hpgds, Hyal1, Chek2, Mpv17, Gad2,
Abl2, Mpp7, Asxl2, Ybey, Trim56, Tprkb, Camk4, Chic1, Pax6, Mtif2, Ercc4, Elf1
